chr17 38702262 38719748
Homo sapiens, miEAA, miRBase Cluster precursor

microRNAs (2):
- hsa-mir-4726
- hsa-mir-4734
